Organism: Xenopus tropicalis
Source: Alliance of Genome Resources disease annotations
Evidence codes: IEA electronic annotation

Associated genes (1):
- tgfbi (transforming growth factor beta induced): implicated via orthology, IEA based on TGFBI (Hsa)

Further genes annotated to more specific terms (4):
epcam, gsn, ttr, clu

Disease: Familial Amyloid Polyneuropathies
Inherited disorders of the peripheral nervous system associated with the deposition of AMYLOID in nerve tissue. The different clinical types based on symptoms correspond to the presence of a variety of mutations in several different proteins including transthyretin (PREALBUMIN); APOLIPOPROTEIN A-I; and GELSOLIN.
Identifier: DOID:9001512
Synonyms: Amyloid Neuropathy Type 1; Appalachian Type Familial Amyloid Polyneuropathy; British Type Amyloid Polyneuropathy; familial amyloid neuropathies; Familial Amyloid Neuropathy, Andrade Type; Familial Amyloid Polyneuropathies
Parent terms: is a Nervous System Heredodegenerative Disorders; is a Familial Amyloidosis; is a Amyloid Neuropathies
Child terms with annotated genes: hereditary systemic amyloidosis 1 (1); lattice corneal dystrophy (3)
